Compounds and their targets, DrugCentral
Organism: Human cytomegalovirus (strain AD169)

foscarnet: DNA polymerase catalytic subunit (UL54; pIC50 5.6; enzyme)
